Gene list: 18199535-SuppTable3
Species: Homo sapiens
Database: Harmonizome dataset GeneSigDB Published Gene Signatures
Study: PMID:18199535
Link: http://genesigdb.org/genesigdb/signaturedetail.jsp?signatureId=18199535-SuppTable3
Set type: PubMedID
Association: gene-PubMedID associations by PubMedID of publication reporting gene signature
Measurement: association by data aggregation

Genes (127):
- ALDH3B2 (aldehyde dehydrogenase 3 family member B2)
- PFKL (phosphofructokinase, liver type)
- MINPP1 (multiple inositol-polyphosphate phosphatase 1)
- H2AX (H2A.X variant histone)
- KIF23 (kinesin family member 23)
- LIMK1 (LIM domain kinase 1)
- GLI2 (GLI family zinc finger 2)
- CCNB1 (cyclin B1)
- ACVR2B (activin A receptor type 2B)
- H2BC5 (H2B clustered histone 5)
- PPP2R5A (protein phosphatase 2 regulatory subunit B'alpha)
- RAB33A (RAB33A, member RAS oncogene family)
- FJX1 (four-jointed box kinase 1)
- H4C15 (H4 clustered histone 15)
- BUB1B (BUB1 mitotic checkpoint serine/threonine kinase B)
- EVI2A (ecotropic viral integration site 2A)
- MXD4 (MAX dimerization protein 4)
- CDKN2C (cyclin dependent kinase inhibitor 2C)
- CDC25B (cell division cycle 25B)
- AP1S1 (adaptor related protein complex 1 subunit sigma 1)
- MYC (MYC proto-oncogene, bHLH transcription factor)
- CDC25C (cell division cycle 25C)
- GABRA6 (gamma-aminobutyric acid type A receptor subunit alpha6)
- DDX21 (DExD-box helicase 21)
- VCX3A (variable charge X-linked 3A)
- TNPO1 (transportin 1)
- TROAP (trophinin associated protein)
- CDC42EP1 (CDC42 effector protein 1)
- ATXN2L (ataxin 2 like)
- TTK (TTK protein kinase)
- ESPL1 (extra spindle pole bodies like 1, separase)
- NEAT1 (nuclear paraspeckle assembly transcript 1)
- ID3 (inhibitor of DNA binding 3)
- LBR (lamin B receptor)
- MAD2L1 (mitotic arrest deficient 2 like 1)
- ACY1 (aminoacylase 1)
- ACVR1 (activin A receptor type 1)
- LPCAT3 (lysophosphatidylcholine acyltransferase 3)
- H1-0 (H1.0 linker histone)
- NEK2 (NIMA related kinase 2)
- KIFC1 (kinesin family member C1)
- GTPBP1 (GTP binding protein 1)
- EIF2AK1 (eukaryotic translation initiation factor 2 alpha kinase 1)
- SLC26A2 (solute carrier family 26 member 2)
- AURKB (aurora kinase B)
- CRCP (CGRP receptor component)
- HSPA1L (heat shock protein family A (Hsp70) member 1 like)
- WEE1 (WEE1 G2 checkpoint kinase)
- PLK1 (polo like kinase 1)
- ERCC4 (ERCC excision repair 4, endonuclease catalytic subunit)
- THRAP3 (thyroid hormone receptor associated protein 3)
- RRP1 (ribosomal RNA processing 1)
- HS3ST3A1 (heparan sulfate-glucosamine 3-sulfotransferase 3A1)
- CBX6 (chromobox 6)
- MSX1 (msh homeobox 1)
- TSPAN15 (tetraspanin 15)
- EPAS1 (endothelial PAS domain protein 1)
- GADD45B (growth arrest and DNA damage inducible beta)
- PRRG2 (proline rich and Gla domain 2)
- GATD3 (glutamine amidotransferase class 1 domain containing 3)
- DNMT3B (DNA methyltransferase 3 beta)
- PLOD3 (procollagen-lysine,2-oxoglutarate 5-dioxygenase 3)
- DDX17 (DEAD-box helicase 17)
- FKBP8 (FKBP prolyl isomerase 8)
- RERE (arginine-glutamic acid dipeptide repeats)
- MAN2C1 (mannosidase alpha class 2C member 1)
- PTTG1 (PTTG1 regulator of sister chromatid separation, securin)
- HMMR (hyaluronan mediated motility receptor)
- KIF2C (kinesin family member 2C)
- NFIC (nuclear factor I C)
- MGA (MAX dimerization protein MGA)
- RETSAT (retinol saturase)
- ENG (endoglin)
- PDE4A (phosphodiesterase 4A)
- MARK3 (microtubule affinity regulating kinase 3)
- BAZ1B (bromodomain adjacent to zinc finger domain 1B)
- PTPRZ1 (protein tyrosine phosphatase receptor type Z1)
- MAP3K7 (mitogen-activated protein kinase kinase kinase 7)
- KLHDC3 (kelch domain containing 3)
- CPSF1 (cleavage and polyadenylation specific factor 1)
- TSN (translin)
- SRP9 (signal recognition particle 9)
- DAPK3 (death associated protein kinase 3)
- SP4 (Sp4 transcription factor)
- INSIG1 (insulin induced gene 1)
- FZR1 (fizzy and cell division cycle 20 related 1)
- PRC1 (protein regulator of cytokinesis 1)
- NFIX (nuclear factor I X)
- SMTN (smoothelin)
- RPS6KA4 (ribosomal protein S6 kinase A4)
- CAND1 (cullin associated and neddylation dissociated 1)
- EIF3E (eukaryotic translation initiation factor 3 subunit E)
- MALAT1 (metastasis associated lung adenocarcinoma transcript 1)
- RAB29 (RAB29, member RAS oncogene family)
- CACNA1H (calcium voltage-gated channel subunit alpha1 H)
- CALB1 (calbindin 1)
- INPPL1 (inositol polyphosphate phosphatase like 1)
- UBE2C (ubiquitin conjugating enzyme E2 C)
- CENPE (centromere protein E)
- CENPF (centromere protein F)
- CENPA (centromere protein A)
- QKI (QKI, KH domain containing RNA binding)
- CTSD (cathepsin D)
- CDK1 (cyclin dependent kinase 1)
- CCNF (cyclin F)
- COL6A1 (collagen type VI alpha 1 chain)
- PPP1R10 (protein phosphatase 1 regulatory subunit 10)
- LMNB1 (lamin B1)
- TLN1 (talin 1)
- CAD (carbamoyl-phosphate synthetase 2, aspartate transcarbamylase, and dihydroorotase)
- TACC3 (transforming acidic coiled-coil containing protein 3)
- BUB1 (BUB1 mitotic checkpoint serine/threonine kinase)
- BAK1 (BCL2 antagonist/killer 1)
- CCNA2 (cyclin A2)
- CCNB2 (cyclin B2)
- SCAP (SREBF chaperone)
- EIF5A (eukaryotic translation initiation factor 5A)
- BACE1 (beta-secretase 1)
- PRRC2A (proline rich coiled-coil 2A)
- RGS3 (regulator of G protein signaling 3)
- REST (RE1 silencing transcription factor)
- CKS2 (CDC28 protein kinase regulatory subunit 2)
- AURKA (aurora kinase A)
- CAPZA1 (capping actin protein of muscle Z-line subunit alpha 1)
- IL11 (interleukin 11)
- YWHAB (tyrosine 3-monooxygenase/tryptophan 5-monooxygenase activation protein beta)
- RALA (RAS like proto-oncogene A)
